monocarboxylic acid biosynthetic process (GO:0072330)
Saccharomyces cerevisiae, YeastEnrichr library GO Biological Process 2018

Set type: genes annotated to a Gene Ontology biological process

Genes (29):
ALD6 ALD5 SPE1 SPE2 ASN2 DLD3 PAN5 FMS1 BIO5 ISA2 ECM31 HTD2 ABZ1 BIO2 BIO4 SPE3 ASN1 YML096W ISA1 TDA9 BIO3 PAN6 SPE4 BNA3 HFA1
ELO3 ETR1 CEM1 ALD4
